Organism: Homo sapiens
Source: Harmonizome dataset MW Enzyme Metabolite Associations
Set type: metabolite
Association: protein-metabolite associations from low-throughput or high-throughput metabolomics studies
Measurement: association by data aggregation

Genes (7):
AKR1C1, CYP11B1, CYP11B2, CYP17A1, CYP21A2, HSD3B1, HSD3B2

Gene set: 17alpha-Hydroxyprogesterone
A 17alpha-hydroxy steroid that is the 17alpha-hydroxy derivative of progesterone. (Chemical Entities of Biological Interest Ontology, CHEBI_17252)
Link: https://www.kegg.jp/entry/C01176
